Organism: Gallus gallus
Source: Gene Ontology annotations
Aspect: biological process
Evidence codes: IBA biological aspect of ancestor; IEA electronic annotation; ISS sequence or structural similarity

Genes annotated directly (5):
- UBE3D (ubiquitin protein ligase E3D): involved in, IBA; IEA
- MARCHF5 (membrane associated ring-CH-type finger 5): involved in, IEA; ISS
- RNF13 (ring finger protein 13): involved in, ISS; IEA
- TRIM37 (tripartite motif containing 37): involved in, IBA; IEA
- TRIM71 (tripartite motif containing 71): involved in, ISS

Genes annotated directly: involved in, IEA (32):
- AMFR (autocrine motility factor receptor)
- BRCA1 (BRCA1 DNA repair associated)
- CNOT4 (CCR4-NOT transcription complex subunit 4)
- CUL3 (cullin 3)
- DTX3L (deltex E3 ubiquitin ligase 3L)
- ITCH (itchy E3 ubiquitin protein ligase)
- KLHL24 (kelch like family member 24)
- LRSAM1 (leucine rich repeat and sterile alpha motif containing 1)
- LTN1 (listerin E3 ubiquitin protein ligase 1)
- MDM2 (MDM2 proto-oncogene)
- NFX1 (nuclear transcription factor, X-box binding 1)
- PARK2 (parkin RBR E3 ubiquitin protein ligase)
- RAG1 (recombination activating 1)
- RNF10 (ring finger protein 10)
- RNF122 (ring finger protein 122)
- RNF146 (ring finger protein 146)
- RNF19B (ring finger protein 19B)
- RNF208 (ring finger protein 208)
- RNF219 (ring finger protein 219)
- RNF41 (ring finger protein 41)
- RNF8 (ring finger protein 8)
- RNFT1 (ring finger protein, transmembrane 1)
- SH3RF1 (SH3 domain containing ring finger 1)
- SH3RF2 (SH3 domain containing ring finger 2)
- SH3RF3 (SH3 domain containing ring finger 3)
- STUB1 (STIP1 homology and U-box containing protein 1)
- TRAF2 (TNF receptor associated factor 2)
- TRAF6 (TNF receptor associated factor 6)
- UBE2B (ubiquitin conjugating enzyme E2 B)
- UBE2T (ubiquitin conjugating enzyme E2 T)
- UBE3A (ubiquitin protein ligase E3A)
- UHRF1 (ubiquitin like with PHD and ring finger domains 1)

GO term: protein autoubiquitination
The ubiquitination by a protein of one or more of its own amino acid residues, or residues on an identical protein. Ubiquitination occurs on the lysine residue by formation of an isopeptide crosslink.
Identifier: GO:0051865
Synonyms: protein auto-ubiquitination; protein auto-ubiquitinylation; protein autoubiquitinylation; protein self-ubiquitination; protein self-ubiquitinylation
Parent terms: is a protein ubiquitination
